Organism: Homo sapiens
Source: DisGeNET, all sources
Class: Finding

Score 0.1 to 0.3 (34):
COX15 DGUOK ECHS1 GFER NDUFA2 COXFA4 NDUFA9 NDUFA10 NDUFS1 NDUFS2 NDUFS3 NDUFV1 NDUFS4 NDUFS8 NDUFV2 PDHA1 SDHA SURF1 TK2 SUCLA2 NFU1 NDUFA13 TACO1 LIPT1 FOXRED1
NDUFA12 NDUFAF5 SLC19A3 NDUFAF2 MTFMT NDUFAF6 NDUFS7 BOLA3 PET100

Disease: Decreased activity of mitochondrial respiratory chain
UMLS: C4024609
